# KIR3DL2

Organism: Homo sapiens
Source: Harmonizome dataset Pathway Commons Protein-Protein Interactions
Set type: interacting protein
Association: protein-protein associations from low-throughput or high-throughput protein-protein interaction data
Measurement: association by data aggregation

killer cell immunoglobulin-like receptor, three domains, long cytoplasmic tail, 2. Killer cell immunoglobulin-like receptors (KIRs) are transmembrane glycoproteins expressed by natural killer cells and subsets of T cells. The KIR genes are polymorphic and highly homologous and they are found in a cluster on chromosome 19q13.4 within the 1 Mb leukocyte receptor complex (LRC). The gene content of the KIR gene cluster varies among haplotypes, although several "framework" genes are found in all haplotypes (KIR3DL3, KIR3DP1, KIR3DL4, KIR3DL2). The KIR proteins are classified by the number of extracellular immunoglobulin domains (2D or 3D) and by whether they have a long (L) or short (S) cytoplasmic domain. KIR proteins with the long cytoplasmic domain transduce inhibitory signals upon ligand binding via an immune tyrosine-based inhibitory motif (ITIM), while KIR proteins with the short cytoplasmic domain lack the ITIM motif and instead associate with the TYRO protein tyrosine kinase binding protein to transduce activating signals. The ligands for several KIR proteins are subsets of HLA class I molecules; thus, KIR proteins are thought to play an important role in regulation of the immune response. This gene is one of the "framework" loci that is present on all haplotypes. Alternatively spliced transcript variants encoding multiple isoforms have been observed for this gene. [provided by RefSeq, Jun 2011] (NCBI Entrez Gene Database, 3812)

Genes (51):
ACBD3, AP1M1, ATL3, ATP2A2, ATP2A3, CALR, CAPN1, CHAF1B, CHI3L2, CKAP4, CLGN, CLN6, CTSD, DHCR24, DNAJB11, ERGIC2, ERGIC3, ERLEC1, GANAB, HLA-A, HM13, HSPH1, ITGAL, ITGB2, ITM2B,
KIR3DL1, LDLR, LMAN1, LMAN2, MESD, NGLY1, OS9, PDIA3, PGRMC1, PHB1, PRKCSH, RAB5IF, RHOC, RNF5, RPN1, SDF2, SDF2L1, SEC61A1, SEH1L, SEL1L, SSR4, SUN1, TMEM38B, TRBC1, TRBV12-3,
UGGT1

Link: http://www.ncbi.nlm.nih.gov/gene/3812
